KCNC2 (Homo sapiens): relations recorded in curated interaction databases

KCNC2 interacts with KCNC1 (BioGRID) [PMID 12805291]; PDGFRB (IntAct) [PMID 31585087]; SRC (BIND) [PMID 2582238].